Organism: Caenorhabditis elegans
Source: WormBase phenotype annotations

Genes whose perturbation gives this phenotype (2):
- mec-4 (Degenerin mec-4): (allele) WBPaper00067073
- unc-53 (Adapter protein unc-53;Calponin-homology (CH) domain-containing protein): (allele) WBPaper00067355

Further genes annotated to more specific terms (9):
- exoc-7 (Exocyst complex component 7)
- ckk-1 (Calcium/calmodulin-dependent protein kinase kinase)
- odr-7 (Nuclear hormone receptor family member odr-7)
- grk-2 (G protein-coupled receptor kinase 2)
- W02B3.8 (ncRNA)
- nlg-1 (Carboxylesterase type B domain-containing protein;Neuroligin-1)
- dyf-11 (TRAF3-interacting protein 1)
- exoc-8 (Exocyst component Exo84 C-terminal domain-containing protein;PH domain-containing protein)
- Y105E8B.17

Phenotype: chemosensation variant
Animals exhibit variations in any of a series of events in which an organism receives a sensory chemical stimulus, converts it to a molecular signal, and recognizes and characterizes the signal, compared to control.
Identifier: WBPhenotype:0001050
Parent terms: is a chemosensory behavior variant
Child terms with annotated genes: chemosensation defective (9)
